GO term: U7 snRNA binding
Species: Danio rerio
Database: Gene Ontology annotations
Description: Binding to a U7 small nuclear RNA (U7 snRNA).
Identifier: GO:0071209
Parent terms: is a snRNA binding
Aspect: molecular function
Evidence codes: IEA electronic annotation

Genes annotated directly (1):
- lsm11 (LSM11, U7 small nuclear RNA associated): enables, IEA
